Gene set: ER overload response
Species: Homo sapiens
Database: Harmonizome dataset GO Biological Process Annotations 2025
Description: The series of molecular signals generated by the accumulation of normal or misfolded proteins in the endoplasmic reticulum and leading to activation of transcription by NF-kappaB. (Gene Ontology, GO_0006983)
Link: http://amigo.geneontology.org/amigo/term/GO:0006983
Set type: biological process
Association: gene-biological process associations from curated gene annotations
Measurement: association by literature curation

Genes (8):
ATG10, DDIT3, EIF2AK3, GSK3B, SELENOS, TMCO1, TP53, WFS1
